Organism: Homo sapiens
Source: Probes & Drugs

Targets (4):
- CA1 (carbonic anhydrase 1): biochemical pActivity 7.16
- CA12 (carbonic anhydrase 12): biochemical pActivity 9.04
- CA2 (carbonic anhydrase 2): biochemical pActivity 7.19
- CA9 (carbonic anhydrase 9): biochemical pActivity 6.49

Compound: PD083011
